Prolonged partial thromboplastin time (HP:0003645)
Homo sapiens, Enrichr library Human Phenotype Ontology

Set type: genes associated with a phenotype
Resource: http://www.human-phenotype-ontology.org/

Genes (11):
F8, F10, F9, F12, F11, DPM1, GGCX, F5, PMM2, F2, KLKB1
